Organism: Caenorhabditis elegans
Source: WormEnrichr library GO Molecular Function GeneRIF Predicted zscore
Set type: genes predicted for the term from their co-expression with genes already linked to it

Genes (200):
ptpn-22, ddl-3, cdap-2, drr-2, ears-1, ttll-12, smap-1, dap-3, cnt-1, hpo-29, trm-2A, set-27, gtbp-1, mrps-15, hpo-32, copa-1, coq-8, tsn-1, atx-2, tsg-101, dnj-19, tkt-1, dlst-1, ogdh-1, eif-3.H,
copb-2, mppb-1, sqd-1, sucg-1, fask-1, copb-1, fkb-6, ttc-37, W03F9.1, rpl-13, phb-1, cogc-4, mccc-1, mrpl-45, hsp-6, hsp-110, gdh-1, hsp-60, pgk-1, Y41D4A.4, nars-1, let-630, eif-3.C, acl-8, Y39A1A.22,
rfgp-2, rpl-8, arrd-18, ctps-1, ima-3, gly-3, F56A8.3, ivd-1, sams-3, sly-1, cchl-1, hsp-1, F52C9.3, dars-1, zyg-8, eat-17, atad-3, emc-1, hxk-2, npp-25, eif-3.B, eelo-2, tufm-1, fars-1, cars-1,
ech-5, Y71F9AL.9, nsun-2, dnj-13, noa-1, Y55F3AR.2, dhhc-7, mbf-1, atp-2, dnpp-1, erfa-3, rpl-9, eif-3.D, cct-1, uba-5, larp-1, copd-1, nsun-1, tin-9.2, tomm-40, rpn-1, Y23H5B.5, gars-1, map-2, spg-7,
mrps-27, hsp-4, atp-1, ccct-1, Y38E10A.22, rpl-18, ola-1, disl-2, taco-1, Y53G8AR.8, sec-24.1, ubxn-3, cox-15, nol-6, Y37E3.17, tfg-1, kars-1, mrps-18C, eef-1A.2, M04B2.4, nfs-1, gyf-1, egl-45, dhs-24, dlat-1,
eif-3.I, mppa-1, cct-6, mrps-35, unc-60, bckd-1A, agef-1, fars-3, pas-1, ubc-15, gmps-1, rbm-28, cct-3, cul-3, wars-1, tufm-2, cdc-48.2, mars-1, T04A8.7, mtm-10, gsy-1, let-754, mdh-2, R148.3, chc-1,
abce-1, sec-16A.1, rpl-4, mma-1, Y116A8C.27, laf-1, rps-4, men-1, Y55F3AM.13, snx-3, ntl-3, Y42H9AR.1, K04C2.2, cct-7, atln-1, F44E7.4, erm-1, tars-1, cct-4, epg-3, ego-2, elo-3, ahcy-1, Y55B1AR.2, hip-1,
phb-2, ddx-27, imph-1, copg-1, cri-3, nuo-5, pfn-1, mrps-30, arp-1, dyci-1, mpst-1, rack-1, cct-2, srpa-72, cra-1, trd-1, timm-17B.1, clu-1, pdhb-1, pgm-1, inf-1, cct-8, cox-18, rps-6, sec-23

Gene set: Hsp90 protein binding (GO:0051879)
